Gene set: hemostasis
Species: Homo sapiens
Database: Harmonizome dataset GO Biological Process Annotations 2025
Description: The stopping of bleeding (loss of body fluid) or the arrest of the circulation to an organ or part. (Gene Ontology, GO_0007599)
Link: http://amigo.geneontology.org/amigo/term/GO:0007599
Set type: biological process
Association: gene-biological process associations from curated gene annotations
Measurement: association by literature curation

Genes (7):
HPS4, P2RY12, FLII, GNPDA1, AVPR2, VWF, NFE2
